SLC25A5-AS1
Homo sapiens, Enrichr library lncHUB lncRNA Co-Expression

Set type: genes whose expression correlates most with the named gene across public RNA-seq samples
Resource: https://amp.pharm.mssm.edu/lnchub/

Genes (100):
- ABCB7 (ATP binding cassette subfamily B member 7)
- AHCY (adenosylhomocysteinase)
- AIMP2 (aminoacyl tRNA synthetase complex interacting multifunctional protein 2)
- ANKRD9 (ankyrin repeat domain 9)
- APEH (acylaminoacyl-peptide hydrolase)
- ATP5F1B (ATP synthase F1 subunit beta)
- ATP5MC3 (ATP synthase membrane subunit c locus 3)
- ATP5PB (ATP synthase peripheral stalk-membrane subunit b)
- ATP6V0A4 (ATPase H+ transporting V0 subunit a4)
- BAK1 (BCL2 antagonist/killer 1)
- BSND (barttin CLCNK type accessory subunit beta)
- CCNQ (cyclin Q)
- CDX1 (caudal type homeobox 1)
- CDX2 (caudal type homeobox 2)
- CKMT1A (creatine kinase, mitochondrial 1A)
- CKMT1B (creatine kinase, mitochondrial 1B)
- COMTD1 (catechol-O-methyltransferase domain containing 1)
- COX5A (cytochrome c oxidase subunit 5A)
- COX6A1 (cytochrome c oxidase subunit 6A1)
- COX7B (cytochrome c oxidase subunit 7B)
- COX8A (cytochrome c oxidase subunit 8A)
- CRB3 (crumbs cell polarity complex component 3)
- CS (citrate synthase)
- CSTF2 (cleavage stimulation factor subunit 2)
- CXorf58 (chromosome X open reading frame 58)
- CYC1 (cytochrome c1)
- CYCS (cytochrome c, somatic)
- DCTPP1 (dCTP pyrophosphatase 1)
- DDX28 (DEAD-box helicase 28)
- DLAT (dihydrolipoamide S-acetyltransferase)
- DLST (dihydrolipoamide S-succinyltransferase)
- DMRT2 (doublesex and mab-3 related transcription factor 2)
- DNAJA3 (DnaJ heat shock protein family (Hsp40) member A3)
- DPH2 (diphthamide biosynthesis 2)
- EMC8 (ER membrane protein complex subunit 8)
- ENOX2 (ecto-NOX disulfide-thiol exchanger 2)
- ESRRA (estrogen related receptor alpha)
- ETHE1 (ETHE1 persulfide dioxygenase)
- FASTKD4 (FASTK mitochondrial RNA regulator 4)
- FUT5 (fucosyltransferase 5)
- GHITM (growth hormone inducible transmembrane protein)
- GPA33 (glycoprotein A33)
- GPR35 (G protein-coupled receptor 35)
- GSKIP (GSK3B interacting protein)
- HCCS (holocytochrome c synthase)
- HDHD5 (haloacid dehalogenase like hydrolase domain containing 5)
- HPRT1 (hypoxanthine phosphoribosyltransferase 1)
- HSD11B2 (hydroxysteroid 11-beta dehydrogenase 2)
- HTD2 (hydroxyacyl-thioester dehydratase type 2)
- IDH3A (isocitrate dehydrogenase (NAD(+)) 3 catalytic subunit alpha)
- IMMT (inner membrane mitochondrial protein)
- IRAK1 (interleukin 1 receptor associated kinase 1)
- LARS2 (leucyl-tRNA synthetase 2, mitochondrial)
- LGALS3 (galectin 3)
- LRR1 (leucine rich repeat protein 1)
- MARS2 (methionyl-tRNA synthetase 2, mitochondrial)
- MCTS1 (MCTS1 re-initiation and release factor)
- MDH2 (malate dehydrogenase 2)
- MFSD11 (major facilitator superfamily domain containing 11)
- MRPL4 (mitochondrial ribosomal protein L4)
- MRPS12 (mitochondrial ribosomal protein S12)
- MTCH2 (mitochondrial carrier 2)
- NDUFA6 (NADH:ubiquinone oxidoreductase subunit A6)
- NDUFA9 (NADH:ubiquinone oxidoreductase subunit A9)
- NDUFV1 (NADH:ubiquinone oxidoreductase core subunit V1)
- NNT (nicotinamide nucleotide transhydrogenase)
- NUP37 (nucleoporin 37)
- OXNAD1 (oxidoreductase NAD binding domain containing 1)
- PDHA1 (pyruvate dehydrogenase E1 subunit alpha 1)
- PDSS1 (decaprenyl diphosphate synthase subunit 1)
- PGAM5 (PGAM family member 5, mitochondrial serine/threonine protein phosphatase)
- PHB1 (prohibitin 1)
- PLEKHJ1 (pleckstrin homology domain containing J1)
- PSMA7 (proteasome 20S subunit alpha 7)
- PTGES2 (prostaglandin E synthase 2)
- RAB5IF (RAB5 interacting factor)
- SDHA (succinate dehydrogenase complex flavoprotein subunit A)
- SDHB (succinate dehydrogenase complex iron sulfur subunit B)
- SDHD (succinate dehydrogenase complex subunit D)
- SLC25A3 (solute carrier family 25 member 3)
- SLC25A43 (solute carrier family 25 member 43)
- SLC25A5 (solute carrier family 25 member 5)
- SLC25A6 (solute carrier family 25 member 6)
- SLC9B1 (solute carrier family 9 member B1)
- STOML2 (stomatin like 2)
- SUCLG1 (succinate-CoA ligase GDP/ADP-forming subunit alpha)
- TGIF2-RAB5IF (TGIF2-RAB5IF readthrough)
- TIMM8A (translocase of inner mitochondrial membrane 8A)
- TMEM106C (transmembrane protein 106C)
- TMEM54 (transmembrane protein 54)
- TRAP1 (TNF receptor associated protein 1)
- TRMT2B (tRNA methyltransferase 2B)
- UBE2A (ubiquitin conjugating enzyme E2 A)
- UBL4A (ubiquitin like 4A)
- UQCRC1 (ubiquinol-cytochrome c reductase core protein 1)
- UQCRC2 (ubiquinol-cytochrome c reductase core protein 2)
- VDAC1 (voltage dependent anion channel 1)
- ZDHHC3 (zDHHC palmitoyltransferase 3)
- ZNF575 (zinc finger protein 575)
- ZNF771 (zinc finger protein 771)
